pharyngeal muscle cell
Caenorhabditis elegans, Alliance of Genome Resources curated wild-type expression

type of cells that make up muscle layers in the pharynx.

Identifier: WBbt:0005451
Parent terms: is a pharyngeal cell; is a alimentary muscle
Child terms with annotated genes: pm7 (41); pm6 (50); pm5 (42); pm4 (44); pm3 (44); pm2 (17); pm1 (18); pm8 (33); pm1 precursor (1); pm2 precursor (2); pm5 precursor (1)

Genes expressed here (343):
- src-1: (Nematoda Life Stage, in situ reporter) PMID:12527374
- mlc-2: (Nematoda Life Stage, RNA in situ) PMID:9799259
- ncx-2: (Nematoda Life Stage, in situ reporter) PMID:23893482
- elo-2: (Nematoda Life Stage, in situ reporter) PMID:12586704
- src-2: (Nematoda Life Stage, in situ reporter) PMID:12527374
- pnc-1: (Nematoda Life Stage, in situ reporter) PMID:19820182
- lim-8 (PDZ domain-containing protein): (Nematoda Life Stage, in situ reporter) PMID:17761533
- yap-1: (Nematoda Life Stage, in situ reporter) PMID:23396260
- cdc-25.4 (M-phase inducer phosphatase): (Nematoda Life Stage, in situ reporter) PMID:27770028
- epg-3: (Nematoda Life Stage, in situ reporter) PMID:20550938
- egl-30: (Nematoda Life Stage, in situ reporter) PMID:10571228
- gas-1: (Nematoda Life Stage, in situ reporter) PMID:11278828
- igcm-3: (Nematoda Life Stage, in situ reporter) PMID:19341471
- manf-1: (L4 larva Ce, in situ reporter) PMID:30147641
- eat-16: (Nematoda Life Stage, in situ reporter) PMID:10421631
- lin-42: (Nematoda Life Stage, in situ reporter) PMID:22137474
- hen-1: (Nematoda Life Stage, in situ reporter) PMID:12062106
- cyp-33E2: (Nematoda Life Stage, in situ reporter) PMID:21309752
- ser-1: (Nematoda Life Stage, in situ reporter) PMID:14568548; (Nematoda Life Stage, in situ reporter) PMID:15654117; 1 more
- islo-1 (Interactor with SLO-1): (Nematoda Life Stage, in situ reporter) PMID:20019812
- lgc-46: (Nematoda Life Stage, in situ reporter) PMID:17612406
- abu-14: (L4-adult molt Ce, in situ reporter) PMID:25361578; (L4 larva Ce, in situ reporter) PMID:25361578; 2 more
- tig-2: (Nematoda Life Stage, in situ reporter) PMID:15780142
- daf-7: (Nematoda Life Stage, in situ reporter) PMID:27926939
- aho-3: (Nematoda Life Stage, in situ reporter) PMID:22512337
- obr-3: (Nematoda Life Stage, in situ reporter) PMID:11473578
- kqt-1 (Potassium voltage-gated channel subfamily KQT member 5): (Nematoda Life Stage, in situ reporter) PMID:15797864
- dre-1: (larva Ce, in situ reporter) PMID:20226563; (adult Ce, in situ reporter) PMID:20226563; 1 more
- unc-96: (Nematoda Life Stage, in situ reporter) PMID:16790495; (Nematoda Life Stage, immunohistochemistry) PMID:16790495
- epg-9: (Nematoda Life Stage, in situ reporter) PMID:22885670
- tat-3: (Nematoda Life Stage, in situ reporter) PMID:18072588; (Nematoda Life Stage, in situ reporter) PMID:18831765
- nud-2: (Nematoda Life Stage, in situ reporter) PMID:11997343
- cct-7 (T-complex protein 1 subunit eta): (Nematoda Life Stage, in situ reporter) PMID:18062952
- hrpu-2: (Nematoda Life Stage, in situ reporter) PMID:29217678
- ilcr-2: (Nematoda Life Stage, in situ reporter) PMID:28099418
- unc-68 (Ryanodine receptor): (Nematoda Life Stage, immunohistochemistry) PMID:12421563; (Nematoda Life Stage, in situ reporter) PMID:9135117; 2 more
- cct-2: (Nematoda Life Stage, in situ reporter) PMID:18062952
- nra-4: (Nematoda Life Stage, in situ reporter) PMID:19609303
- epg-5: (Nematoda Life Stage, in situ reporter) PMID:20550938
- unc-15: (Nematoda Life Stage, immunohistochemistry) PMID:3320053
- lat-1: (Nematoda Life Stage, in situ reporter) PMID:15296755
- ife-4: (Nematoda Life Stage, in situ reporter) PMID:15601834
- C33A11.2: (Nematoda Life Stage, in situ reporter) PMID:24098140
- mdl-1: (Nematoda Life Stage, in situ reporter) PMID:9764821
- tsct-1: (Nematoda Life Stage, in situ reporter) PMID:17244357
- ola-1: (Nematoda Life Stage, in situ reporter) PMID:35675262
- lst-1: (Nematoda Life Stage, in situ reporter) PMID:18629017
- epg-7: (Nematoda Life Stage, in situ reporter) PMID:23530068
- aakg-3: (Nematoda Life Stage, in situ reporter) PMID:17848203
- srh-269: (Nematoda Life Stage, in situ reporter) PMID:29293491
- dpy-22: (Nematoda Life Stage, in situ reporter) PMID:11997343
- nas-7: (Nematoda Life Stage, in situ reporter) PMID:20109220
- unc-22: (Nematoda Life Stage, in situ reporter) PMID:28428253
- pxl-1: (Nematoda Life Stage, in situ reporter) PMID:21633109
- gpb-2: (Nematoda Life Stage, in situ reporter) PMID:11333232
- set-18: (Nematoda Life Stage, in situ reporter) PMID:17848203; (7-10 days post-L4 adult hermaphrodite Ce, in situ reporter) PMID:29514099; 2 more
- cdh-4: (Nematoda Life Stage, in situ reporter) PMID:18328472
- W06H8.6: (Nematoda Life Stage, in situ reporter) PMID:17284674
- dyb-1: (Nematoda Life Stage, in situ reporter) PMID:11243807
- arf-6: (Nematoda Life Stage, in situ reporter) PMID:15576487
- fli-1: (Nematoda Life Stage, in situ reporter) PMID:18485202; (Nematoda Life Stage, in situ reporter) PMID:17720906
- acs-4: (Nematoda Life Stage, in situ reporter) PMID:18515547; (Nematoda Life Stage, in situ reporter) PMID:18522834
- exc-5 (DH domain-containing protein): (Nematoda Life Stage, in situ reporter) PMID:11415987
- sel-7: (Nematoda Life Stage, in situ reporter) PMID:19500563
- unc-50: (Nematoda Life Stage, in situ reporter) PMID:17853888
- spsb-1 (B30.2/SPRY domain-containing protein;SPRY domain-containing SOCS box protein 1;SPRY domain-containing SOCS box protein 4): (Nematoda Life Stage, in situ reporter) PMID:24098140
- R09A8.5: (Nematoda Life Stage, in situ reporter) PMID:11997343
- phf-5: (Nematoda Life Stage, in situ reporter) PMID:12359262
- ncx-8 (Sodium/calcium exchanger membrane region domain-containing protein): (Nematoda Life Stage, in situ reporter) PMID:23893482
- abu-5: (L4-adult lethargus Ce, in situ reporter) PMID:25361578
- nas-14: (Nematoda Life Stage, in situ reporter) PMID:20109220
- mtm-1: (Nematoda Life Stage, in situ reporter) PMID:19816564
- tag-120: (Nematoda Life Stage, in situ reporter) PMID:15533247
- kin-29: (Nematoda Life Stage, in situ reporter) PMID:15840165
- tomm-70: (Nematoda Life Stage, in situ reporter) PMID:23727266
- nemp-1: (Nematoda Life Stage, in situ reporter) PMID:24098140
- gem-1: (Nematoda Life Stage, in situ reporter) PMID:11997343
- unc-52: (Nematoda Life Stage, immunohistochemistry) PMID:10512861
- cam-1: (Nematoda Life Stage, in situ reporter) PMID:10556063
- sma-6: (Nematoda Life Stage, in situ reporter) PMID:9847239; (Nematoda Life Stage, in situ reporter) PMID:11784045
- exp-2: (Nematoda Life Stage, in situ reporter) PMID:10617464
- abu-6 (Activated in Blocked Unfolded protein response): (L4-adult lethargus Ce, in situ reporter) PMID:25361578
- rgs-2: (Nematoda Life Stage, in situ reporter) PMID:10950865
- ric-3: (Nematoda Life Stage, in situ reporter) PMID:11867529
- kin-14: (Nematoda Life Stage, in situ reporter) PMID:24098140
- chn-1: (Nematoda Life Stage, in situ reporter) PMID:15294159
- C01B10.3: (Nematoda Life Stage, in situ reporter) PMID:16480708
- aak-2: (Nematoda Life Stage, in situ reporter) PMID:19052547
- ctl-3 (Catalase): (Nematoda Life Stage, in situ reporter) PMID:14996832
- sti-1 (Stress-induced-phosphoprotein 1): (Nematoda Life Stage, in situ reporter) PMID:19467242
- hst-3.1: (Nematoda Life Stage, in situ reporter) PMID:25054285
- egl-19 (Voltage-dependent L-type calcium channel subunit alpha): (Nematoda Life Stage, expression assay) PMID:37746064
- kin-18: (Nematoda Life Stage, in situ reporter) PMID:11733138
- cgt-1: (Nematoda Life Stage, in situ reporter) PMID:19240113
- abu-15: (L4-adult lethargus Ce, in situ reporter) PMID:25361578
- flp-5: (Nematoda Life Stage, in situ reporter) PMID:15236235; (Nematoda Life Stage, in situ reporter) PMID:28143932
- rcan-1: (Nematoda Life Stage, in situ reporter) PMID:27871170
- alkb-8: (Nematoda Life Stage, in situ reporter) PMID:30338756
- unc-2: (Nematoda Life Stage, in situ reporter) PMID:12878695
- num-1: (Nematoda Life Stage, in situ reporter) PMID:11134024
- pfd-5: (Nematoda Life Stage, in situ reporter) PMID:18062952
- nas-32: (Nematoda Life Stage, in situ reporter) PMID:20109220
- frh-1: (Nematoda Life Stage, in situ reporter) PMID:16293572
- dylt-3: (Nematoda Life Stage, in situ reporter) PMID:21695221
- unc-51: (Nematoda Life Stage, in situ reporter) PMID:7958904
- epg-4: (Nematoda Life Stage, in situ reporter) PMID:20550938
- atg-16.2: (Nematoda Life Stage, in situ reporter) PMID:24185444
- tni-4: (Nematoda Life Stage, immunohistochemistry) PMID:15743415; (Nematoda Life Stage, RNA in situ) PMID:14747334
- phaf-1 (PHAF1 protein T01G9.2): (adult Ce, in situ reporter) PMID:38869949
- marc-3: (Nematoda Life Stage, in situ reporter) PMID:15877817
- rpl-10L: (Nematoda Life Stage, in situ reporter) PMID:11997343
- pqn-57 (Prion-like-(Q/N-rich)-domain-bearing protein): (adult Ce, in situ reporter) PMID:25361578; (L4-adult lethargus Ce, in situ reporter) PMID:25361578
- ddo-2 (D-aspartate oxidase 2): (Nematoda Life Stage, in situ reporter) PMID:22393259
- dig-1: (Nematoda Life Stage, in situ reporter) PMID:16887823
- bicd-1: (Nematoda Life Stage, in situ reporter) PMID:24098140
- lam-3: (Nematoda Life Stage, in situ reporter) PMID:12783803
- madf-11: (Nematoda Life Stage, in situ reporter) PMID:18629017
- nhr-40: (Nematoda Life Stage, in situ reporter) PMID:16920335
- ufd-2: (Nematoda Life Stage, in situ reporter) PMID:15294159
- asd-2: (Nematoda Life Stage, in situ reporter) PMID:18230701
- kcc-1: (Nematoda Life Stage, in situ reporter) PMID:19675228
- npr-22: (Nematoda Life Stage, in situ reporter) PMID:26949257
- nas-1: (Nematoda Life Stage, in situ reporter) PMID:20109220
- atg-13: (Nematoda Life Stage, in situ reporter) PMID:11997343; (Nematoda Life Stage, in situ reporter) PMID:19377305
- abu-11: (L4-adult lethargus Ce, in situ reporter) PMID:25361578
- ver-3: (Nematoda Life Stage, in situ reporter) PMID:12161275
- ubc-25: (Nematoda Life Stage, in situ reporter) PMID:12763049
- pak-1: (Nematoda Life Stage, in situ reporter) PMID:9535804
- sph-1: (Nematoda Life Stage, in situ reporter) PMID:16698939
- Y82E9BR.3 (ATP synthase c subunit): (all stages Ce, in situ reporter) PMID:30287841; (Nematoda Life Stage, in situ reporter) PMID:30287841
- xbx-6: (Nematoda Life Stage, in situ reporter) PMID:15533247
- tph-1: (Nematoda Life Stage, in situ reporter) PMID:18400083
- srb-16 (Serpentine receptor class beta-16): (Nematoda Life Stage, in situ reporter) PMID:28662030
- vps-25: (Nematoda Life Stage, in situ reporter) PMID:26906413
- nhx-8: (Nematoda Life Stage, in situ reporter) PMID:12021279
- sms-5: (Nematoda Life Stage, in situ reporter) PMID:31477732
- bath-42: (Nematoda Life Stage, in situ reporter) PMID:19223395
- nas-19: (Nematoda Life Stage, in situ reporter) PMID:20109220
- drp-1: (Nematoda Life Stage, in situ reporter) PMID:10619028
- D2007.1: (larva Ce, in situ reporter) PMID:20226563; (adult Ce, in situ reporter) PMID:20226563
- unc-94: (Nematoda Life Stage, in situ reporter) PMID:17976644
- gpa-2: (Nematoda Life Stage, immunohistochemistry) PMID:15342507
- tcl-2: (Nematoda Life Stage, in situ reporter) PMID:12679102
- gcy-11: (Nematoda Life Stage, in situ reporter) PMID:16547101
- lim-9: (Nematoda Life Stage, in situ reporter) PMID:17761533
- hgap-2: (Nematoda Life Stage, in situ reporter) PMID:11997343
- nas-28: (Nematoda Life Stage, in situ reporter) PMID:20109220
- tag-123: (Nematoda Life Stage, in situ reporter) PMID:15533247
- eat-17: (Nematoda Life Stage, in situ reporter) PMID:23792950
- fdgt-1: (Nematoda Life Stage, in situ reporter) PMID:23826391
- mob-4: (adult Ce, in situ reporter) PMID:34428327
- pept-2: (Nematoda Life Stage, in situ reporter) PMID:12939266
- unc-89: (Nematoda Life Stage, immunohistochemistry) PMID:8603916; (Nematoda Life Stage, in situ reporter) PMID:15313609
- alp-1: (Nematoda Life Stage, in situ reporter) PMID:16278882
- pcm-1: (Nematoda Life Stage, in situ reporter) PMID:18977240
- mlc-1: (Nematoda Life Stage, in situ reporter) PMID:17848203; (Nematoda Life Stage, RNA in situ) PMID:9799259
- tomm-40: (Nematoda Life Stage, in situ reporter) PMID:21264209
- nas-23: (Nematoda Life Stage, in situ reporter) PMID:20109220
- pqn-35: (Nematoda Life Stage, in situ reporter) PMID:11997343
- gar-3: (Nematoda Life Stage, in situ reporter) PMID:23986249; (Nematoda Life Stage, in situ reporter) PMID:15238517
- csk-1 (Serine-threonine/tyrosine-protein kinase catalytic domain-containing protein;Tyrosine-protein kinase csk-1): (Nematoda Life Stage, in situ reporter) PMID:19210548; (Nematoda Life Stage, in situ reporter) PMID:12527374
- Y105E8A.14: (Nematoda Life Stage, in situ reporter) PMID:24098140
- tba-2: (Nematoda Life Stage, in situ reporter) PMID:8263934
- nrfl-1: (Nematoda Life Stage, in situ reporter) PMID:30417267
- crt-1: (Nematoda Life Stage, in situ reporter) PMID:17651753
- lit-1: (Nematoda Life Stage, in situ reporter) PMID:15574824; (Nematoda Life Stage, in situ reporter) PMID:20624379
- B0495.9: (Nematoda Life Stage, in situ reporter) PMID:11997343
- frpr-4 (G-protein coupled receptors family 1 profile domain-containing protein): (Nematoda Life Stage, in situ reporter) PMID:26571132; (adult Ce, in situ reporter) PMID:26571132; 1 more
- cwn-2: (Nematoda Life Stage, in situ reporter) PMID:19855022
- lagr-1: (Nematoda Life Stage, in situ reporter) PMID:15533247
- hsp-90: (Nematoda Life Stage, in situ reporter) PMID:21980476
- asps-1: (Nematoda Life Stage, in situ reporter) PMID:21611156
- sulp-7: (Nematoda Life Stage, in situ reporter) PMID:15814591
- egl-44: (Nematoda Life Stage, in situ reporter) PMID:11274062
- sup-37 (C2H2-type domain-containing protein): (Nematoda Life Stage, in situ reporter) PMID:17284674
- sma-1 (Spectrin beta chain): (Nematoda Life Stage, in situ reporter) PMID:21868609
- miro-1 (Mitochondrial Rho GTPase 1): (Nematoda Life Stage, in situ reporter) PMID:27064409
- pfd-1: (Nematoda Life Stage, in situ reporter) PMID:18062952
- ncr-1: (Nematoda Life Stage, in situ reporter) PMID:15509773
- zig-8: (Nematoda Life Stage, in situ reporter) PMID:11809975
- eva-1: (Nematoda Life Stage, in situ reporter) PMID:17901337; (Nematoda Life Stage, in situ reporter) PMID:21611156
- cca-1: (Nematoda Life Stage, in situ reporter) PMID:15914662
- ncx-10: (Nematoda Life Stage, in situ reporter) PMID:23893482
- hsp-16.41: (Nematoda Life Stage, in situ reporter) PMID:2121610
- akt-1: (Nematoda Life Stage, in situ reporter) PMID:9716402
- abts-1: (Nematoda Life Stage, in situ reporter) PMID:21427702
- chup-1 (Cholesterol uptake protein 1): (Nematoda Life Stage, in situ reporter) PMID:15533247
- rsu-1: (Nematoda Life Stage, expression assay) PMID:27307240; (adult Ce, in situ reporter) PMID:27307240
- pash-1: (Nematoda Life Stage, in situ reporter) PMID:24098140
- glc-1: (Nematoda Life Stage, in situ reporter) PMID:22301316
- sft-4: (Nematoda Life Stage, in situ reporter) PMID:15533247
- daf-28: (Nematoda Life Stage, in situ reporter) PMID:12654727
- magu-2: (all stages Ce, in situ reporter) PMID:32366143
- unc-87: (Nematoda Life Stage, immunohistochemistry) PMID:7929573
- C41D11.3: (Nematoda Life Stage, in situ reporter) PMID:24098140
- ppk-3: (Nematoda Life Stage, in situ reporter) PMID:17612406
- rab-14: (Nematoda Life Stage, in situ reporter) PMID:20921409
- rab-6.2 (Ras-related protein rab-6.2): (Nematoda Life Stage, in situ reporter) PMID:22213799; (Nematoda Life Stage, in situ reporter) PMID:23792950
- daf-15 (Raptor N-terminal CASPase-like domain-containing protein): (Nematoda Life Stage, in situ reporter) PMID:15253933
- dys-1: (Nematoda Life Stage, in situ reporter) PMID:9933302
- C48B6.2: (Nematoda Life Stage, in situ reporter) PMID:11997343
- nfm-1: (Nematoda Life Stage, in situ reporter) PMID:11997343
- puf-8: (Nematoda Life Stage, in situ reporter) PMID:16908630
- tbc-2: (Nematoda Life Stage, in situ reporter) PMID:19542357
- M03D4.4: (Nematoda Life Stage, in situ reporter) PMID:15375261
- F41C3.8: (Nematoda Life Stage, in situ reporter) PMID:11997343
- jph-1: (Nematoda Life Stage, in situ reporter) PMID:11928496; (Nematoda Life Stage, in situ reporter) PMID:33871019
- atg-16.1: (Nematoda Life Stage, in situ reporter) PMID:24185444
- ari-1.1: (Nematoda Life Stage, in situ reporter) PMID:16457801
- sdpn-1: (Nematoda Life Stage, in situ reporter) PMID:11997343
- nas-6: (Nematoda Life Stage, in situ reporter) PMID:38105444; (Nematoda Life Stage, in situ reporter) PMID:20109220
- gcy-35: (Nematoda Life Stage, in situ reporter) PMID:15220933
- trxr-1: (Nematoda Life Stage, in situ reporter) PMID:21199936
- pfd-3: (Nematoda Life Stage, in situ reporter) PMID:18062952
- gap-2: (Nematoda Life Stage, in situ reporter) PMID:9619631
- aakb-1: (Nematoda Life Stage, in situ reporter) PMID:24516399
- exc-4: (Nematoda Life Stage, in situ reporter) PMID:14684823
- mboa-6: (Nematoda Life Stage, in situ reporter) PMID:15533247
- pkn-1: (Nematoda Life Stage, in situ reporter) PMID:21277858
- fhod-1: (Nematoda Life Stage, immunohistochemistry) PMID:22753896
- npr-15: (Nematoda Life Stage, in situ reporter) PMID:22124329
- unc-73: (Nematoda Life Stage, in situ reporter) PMID:16140983
- ergi-3 (Endoplasmic reticulum-Golgi intermediate compartment protein 3): (Nematoda Life Stage, in situ reporter) PMID:16480708
- gpa-12: (Nematoda Life Stage, in situ reporter) PMID:12646136
- selt-1.1: (all stages Ce, in situ reporter) PMID:28347729
- hsf-1 (Heat shock transcription factor hsf-1): (Nematoda Life Stage, expression assay) PMID:33392968
- dlc-2: (Nematoda Life Stage, in situ reporter) PMID:21695221
- ant-1.2: (Nematoda Life Stage, in situ reporter) PMID:18498090
- peb-1: (Nematoda Life Stage, in situ reporter) PMID:11203704; (Nematoda Life Stage, immunohistochemistry) PMID:11203704
- unc-45: (Nematoda Life Stage, in situ reporter) PMID:10098931; (Nematoda Life Stage, in situ reporter) PMID:10648570
- clh-6: (Nematoda Life Stage, in situ reporter) PMID:11078724
- oga-1: (Nematoda Life Stage, in situ reporter) PMID:20576486
- T12D8.9: (Nematoda Life Stage, in situ reporter) PMID:17848203
- nhr-22: (Nematoda Life Stage, in situ reporter) PMID:18629017
- ced-1: (Nematoda Life Stage, in situ reporter) PMID:11163239
- myo-2: (Nematoda Life Stage, in situ reporter) PMID:7925019; (Nematoda Life Stage, in situ reporter) PMID:7929443
- smf-1: (Nematoda Life Stage, in situ reporter) PMID:19924247
- mif-3: (Nematoda Life Stage, in situ reporter) PMID:11707322
- rep-1: (Nematoda Life Stage, in situ reporter) PMID:19090809
- K08D12.3: (Nematoda Life Stage, in situ reporter) PMID:24516405
- srlf-3: (Nematoda Life Stage, in situ reporter) PMID:16480708
- igcm-1: (Nematoda Life Stage, in situ reporter) PMID:19341471
- lis-1: (Nematoda Life Stage, in situ reporter) PMID:17376425
- sea-2: (Nematoda Life Stage, in situ reporter) PMID:21471153; (Nematoda Life Stage, in situ reporter) PMID:17284674
- angl-1: (Nematoda Life Stage, in situ reporter) PMID:28108553
- cyld-1: (Nematoda Life Stage, in situ reporter) PMID:24098140
- daf-12: (Nematoda Life Stage, in situ reporter) PMID:10859169
- pfd-6 (putative prefoldin subunit 6): (Nematoda Life Stage, in situ reporter) PMID:18062952
- clec-78: (Nematoda Life Stage, in situ reporter) PMID:11997343
- F08G12.1: (Nematoda Life Stage, in situ reporter) PMID:17612406
- sma-3: (Nematoda Life Stage, in situ reporter) PMID:25480452
- smim-14: (Nematoda Life Stage, in situ reporter) PMID:24098140
- ceh-22: (Nematoda Life Stage, in situ reporter) PMID:14738885; (Nematoda Life Stage, in situ reporter) PMID:11783006
- nhr-1: (Nematoda Life Stage, in situ reporter) PMID:38356318
- acr-7: (Nematoda Life Stage, in situ reporter) PMID:23468647
- K07F5.16: (Nematoda Life Stage, in situ reporter) PMID:24098140
- akt-2: (Nematoda Life Stage, in situ reporter) PMID:9716402
- gop-1: (Nematoda Life Stage, in situ reporter) PMID:28424218
- trak-1: (Nematoda Life Stage, in situ reporter) PMID:18592415
- ketn-1: (Nematoda Life Stage, immunohistochemistry) PMID:10669599; (Nematoda Life Stage, RNA in situ) PMID:10669599
- gtl-2: (Nematoda Life Stage, in situ reporter) PMID:18495023
- rsbp-1: (Nematoda Life Stage, in situ reporter) PMID:19923320; (Nematoda Life Stage, in situ reporter) PMID:21611156
- fntb-1: (Nematoda Life Stage, in situ reporter) PMID:27300162
- clp-1 (Calpain clp-1): (Nematoda Life Stage, in situ reporter) PMID:22479198
- adt-1: (Nematoda Life Stage, in situ reporter) PMID:11997343
- nas-39: (Nematoda Life Stage, in situ reporter) PMID:20109220
- unc-36: (Nematoda Life Stage, in situ reporter) PMID:16838374
- acs-2: (Nematoda Life Stage, in situ reporter) PMID:16157872
- exc-7: (newly molted young adult hermaphrodite Ce, expression assay) PMID:32550450
- tpk-1: (Nematoda Life Stage, in situ reporter) PMID:15514058
- cki-1: (Nematoda Life Stage, in situ reporter) PMID:9716524
- gnrr-1: (Nematoda Life Stage, immunohistochemistry) PMID:17134503
- cgt-3 (Ceramide glucosyltransferase 3): (Nematoda Life Stage, in situ reporter) PMID:19240113
- trim-21: (L1 larva Ce, in situ reporter) PMID:35929733
- C01G6.4: (Nematoda Life Stage, in situ reporter) PMID:17612406
- nkb-1: (Nematoda Life Stage, in situ reporter) PMID:24098140
- unc-120: (Nematoda Life Stage, expression assay) PMID:29314608
- trpa-1: (Nematoda Life Stage, in situ reporter) PMID:17450139
- ZK792.7: (Nematoda Life Stage, in situ reporter) PMID:17848203
- nra-2: (Nematoda Life Stage, in situ reporter) PMID:19609303
- F09G2.2 (Protein CNPPD1): (Nematoda Life Stage, in situ reporter) PMID:24098140
- aqp-8: (Nematoda Life Stage, in situ reporter) PMID:23334498
- goa-1: (Nematoda Life Stage, in situ reporter) PMID:7886454
- lev-11: (Nematoda Life Stage, immunohistochemistry) PMID:7666414
- nlp-15: (Nematoda Life Stage, in situ reporter) PMID:17612406
- sms-1 (Phosphatidylcholine:ceramide cholinephosphotransferase 1): (Nematoda Life Stage, in situ reporter) PMID:27711049
- pink-1: (Nematoda Life Stage, in situ reporter) PMID:19251702; (Nematoda Life Stage, in situ reporter) PMID:24098140
- hut-1: (Nematoda Life Stage, in situ reporter) PMID:19270184
- tag-250 (Putative protein tag-250): (Nematoda Life Stage, in situ reporter) PMID:11997343
- nhx-5: (Nematoda Life Stage, in situ reporter) PMID:27435670
- mnk-1: (Nematoda Life Stage, in situ reporter) PMID:25851606
- mir-1: (Nematoda Life Stage, in situ reporter) PMID:18510933
- vav-1: (Nematoda Life Stage, in situ reporter) PMID:16213217
- vps-36: (Nematoda Life Stage, in situ reporter) PMID:26906413
- amx-2: (Nematoda Life Stage, in situ reporter) PMID:28213524
- cpi-2: (Nematoda Life Stage, in situ reporter) PMID:16857685
- lsy-22: (Nematoda Life Stage, in situ reporter) PMID:17284674
- arf-1: (Nematoda Life Stage, in situ reporter) PMID:15576487
- pck-2: (Nematoda Life Stage, expression assay) PMID:32240955
- gpr-158: (Nematoda Life Stage, in situ reporter) PMID:17612406
- ifa-1: (Nematoda Life Stage, in situ reporter) PMID:11427699
- unc-103: (Nematoda Life Stage, in situ reporter) PMID:15280551
- gpa-9: (Nematoda Life Stage, in situ reporter) PMID:10192394
- sca-1: (Nematoda Life Stage, in situ reporter) PMID:11559701; (Nematoda Life Stage, immunohistochemistry) PMID:11167007
- T28B8.1 (PAX3-and PAX7-binding protein 1): (Nematoda Life Stage, in situ reporter) PMID:17284674
- D2096.6: (Nematoda Life Stage, in situ reporter) PMID:23595631
- ucp-4: (comma embryo Ce, in situ reporter) PMID:27646689; (2-fold embryo Ce, in situ reporter) PMID:27646689; 5 more
- edc-3: (adult Ce, in situ reporter) PMID:30282029
- scpl-1 (CTD small phosphatase-like protein 1): (Nematoda Life Stage, in situ reporter) PMID:18337465
- pcbd-1: (Nematoda Life Stage, in situ reporter) PMID:24353061
- mboa-7: (Nematoda Life Stage, in situ reporter) PMID:18094042
- npr-1: (Nematoda Life Stage, in situ reporter) PMID:12410311
- vps-22 (Vacuolar-sorting protein SNF8): (Nematoda Life Stage, in situ reporter) PMID:26906413
- gsa-1: (Nematoda Life Stage, in situ reporter) PMID:9203577; (Nematoda Life Stage, in situ reporter) PMID:9272860
- mig-18: (adult Ce, in situ reporter) PMID:20226563; (larva Ce, in situ reporter) PMID:20226563
- unc-23: (Nematoda Life Stage, in situ reporter) PMID:25053410
- rig-4 (Protein sidekick homolog): (Nematoda Life Stage, in situ reporter) PMID:19341471
- bbln-1: (larva Ce, in situ reporter) PMID:20226563; (fully-elongated embryo Ce, in situ reporter) PMID:20226563; 1 more
- fcho-1: (Nematoda Life Stage, in situ reporter) PMID:24098140
- F23H11.5: (Nematoda Life Stage, expression assay) PMID:11473578
- anmt-3 (Nicotinamide N-methyltransferase-like): (Nematoda Life Stage, in situ reporter) PMID:17848203
- djr-1.2: (Nematoda Life Stage, in situ reporter) PMID:22523093
- nhr-154: (Nematoda Life Stage, in situ reporter) PMID:20460175
- drr-2: (Nematoda Life Stage, in situ reporter) PMID:20456299
- epg-8: (Nematoda Life Stage, in situ reporter) PMID:21116129
- unc-27: (Nematoda Life Stage, immunohistochemistry) PMID:15743415
- anoh-1: (Nematoda Life Stage, in situ reporter) PMID:26061275
- ags-3: (Nematoda Life Stage, in situ reporter) PMID:21832186
- fre-1: (Nematoda Life Stage, in situ reporter) PMID:12871939
- mek-1: (Nematoda Life Stage, in situ reporter) PMID:11013217
- arf-5: (Nematoda Life Stage, in situ reporter) PMID:15576487
- ifb-1: (Nematoda Life Stage, in situ reporter) PMID:14975728
- nkat-3: (Nematoda Life Stage, in situ reporter) PMID:25594177
- pezo-1: (Nematoda Life Stage, in situ reporter) PMID:35100363
- rig-1 (neuRonal IGCAM): (Nematoda Life Stage, in situ reporter) PMID:19341471
- zipt-17: (Nematoda Life Stage, in situ reporter) PMID:15533247
- oxa-1: (Nematoda Life Stage, in situ reporter) PMID:24472117
- daf-5: (Nematoda Life Stage, in situ reporter) PMID:14992718
- ctn-1 (Alpha-catulin): (Nematoda Life Stage, in situ reporter) PMID:20865173; (Nematoda Life Stage, in situ reporter) PMID:20700105
- mkk-4: (Nematoda Life Stage, in situ reporter) PMID:11733138
- uig-1: (Nematoda Life Stage, in situ reporter) PMID:16055082
- nucb-1: (Nematoda Life Stage, in situ reporter) PMID:18629017
- nlr-1: (Nematoda Life Stage, in situ reporter) PMID:21055481

Further genes annotated to more specific terms (91):
pac-1, pax-1, sap-49, inx-1, aff-1, srab-4, idpp-12, mrpl-44, tbx-2, inx-6, cdr-4, K05B2.2, smp-2, ceh-34, prdx-2, ace-4, hlh-2, oig-4, itr-1, inx-10, gly-11, ilys-3, R05G6.10, hum-7, ncs-1,
trhr-1, ace-3, idpb-1, hmgr-1, aex-2, C32F10.8, pud-3, spp-7, inx-11, pha-2, ilys-2, idpb-3, myrf-1, grl-11, cfi-1, dyn-1, ref-1, ckb-3, inx-20, nfi-1, gly-2, eat-20, anmt-2, pudl-2, W05B10.4,
sulp-3, ceh-24, nlp-3, hlh-29, cua-1, efn-2, dbl-1, ooc-5, ilys-1, inx-3, nas-3, eat-2, ceh-2, inx-2, rga-3, mvb-12, inx-14, W08E12.4, chs-2, unc-129, ace-1, des-2, glc-2, cbs-1, unc-32,
inx-7, nas-15, F10C2.5, inx-9, Y47D3A.14, F54C9.7, let-60, eat-5, gpa-16, ser-2, avr-15, F01F1.2, nlp-8, ace-2, elt-4, inx-8
